Organism: Homo sapiens
Source: Alliance of Genome Resources disease annotations
Evidence codes: IAGP association of genotype and phenotype; IEP expression pattern

Associated genes (2):
- AICDA (activation induced cytidine deaminase): marker, IEP PMID:23028320; IEP PMID:22281510
- PIK3CG (phosphatidylinositol-4,5-bisphosphate 3-kinase catalytic subunit gamma): implicated, IAGP PMID:29867955

Disease: swine influenza
An influenza that results in infection located in respiratory tract of pigs and humans, has material basis in Influenza C virus (Gammainfluenzavirus influenzae), or has material basis in Influenza A virus (Alphainfluenzavirus influenzae) including subtypes (H1N1, H1N2, H3N1, H3N2, and H2N3), which are transmitted by direct contact with infected pigs. The infection in humans has symptom fever, has symptom lethargy, has symptom lack of appetite, has symptom coughing, has symptom runny nose, has symptom sore throat, has symptom nausea, has symptom vomiting, and has symptom diarrhea.
Identifier: DOID:0050211
Parent terms: is a influenza
